Organism: Homo sapiens
Source: Harmonizome dataset JASPAR Predicted Human Transcription Factor Targets 2025
Set type: transcription factor
Association: target gene-transcription factor associations predicted using known transcription factor binding site motifs
Measurement: association by computational motif search

Genes (645):
H4C15, H2AC11, KLF18, H3C7, MMP1, IL1RN, DLC1, PRR20E, GTF2A1, SNRPD2, WHRN, ATAT1, POTEG, POTEB3, SPINDOC, TMEM33, OR52N2, PMEL, GLG1, ANAPC15, PYDC1, DDX56, AGXT, NUDCD3, ZP4,
H2BC4, GALNT18, ZNF660, CCNI, RGPD1, KCNT2, ALG10B, OR8D1, LEPROT, SUPT20H, UXT, ARHGEF9, ATXN2, POLR2M, ZNF540, CWC25, YLPM1, IPO4, DMAP1, MMAB, PABPC1L2A, LRIF1, ITM2C, SH3GL3, ANKRD37,
COQ7, CDNF, IFT122, WNT3, RFX1, RNF141, DNAH6, IFNA17, TTPA, GLRB, DACH1, SMC3, KCNN3, TMEM95, ZNF79, HEATR3, CFAP73, FAM186B, APBB1IP, POTEC, CARS2, EFCAB9, RAI1, CRYBB2, TMEM218,
GPR21, CXXC1, WRNIP1, CKAP4, GNG4, TMEM250, ABHD14A-ACY1, H2AC25, ARRDC3, H2BC26, RNF133, IFT57, GPA33, GPR37, KYAT1, NDUFS5, ZNF184, ZNF793, EFHC2, ERGIC2, GALNT2, GLMN, LY75-CD302, ISCA1, DEFB126,
H1-1, SLC38A11, ZNF267, CCDC50, PLA2G5, LCMT1, TMEM170A, SCGB1C2, APTX, DNAJA1, RNF187, BDNF, CSNK1A1, RAX2, PARP16, RNF135, ZNF212, COX6A2, GHRH, LEP, NECTIN4, ATG9B, RNF183, KCNIP3, ALDH1A3,
SULT1B1, SLC25A52, TOMM7, TMEM38B, ARHGEF37, RIOX2, NANOGP8, PDZD2, TMEM106A, LY6S, ASDURF, PDZD4, MS4A13, MAPRE3, CDC14C, RAB36, LHFPL2, ESRRG, GPR83, PPIB, FGFBP2, CCNB1, CHURC1-FNTB, EBF2, TBC1D3K,
ZAN, GATM, AFG2B, SLC2A7, MTHFR, CAPRIN1, CFAP298-TCP10L, CFAP298, SEC14L1, ASXL2, RNF180, POTEI, QPCTL, JAKMIP2, MBD4, CA3, CHCHD5, USP14, H2BC15, YIPF3, CGGBP1, CTSK, TSPO, DYNLT4, PRPS1L1,
TMEM59, PLCH2, MIDEAS, PI15, SRFBP1, PTPN4, CFAP299, CCNYL1, DUSP3, REC8, NAT14, SLC30A7, EXTL2, SDAD1, RBFA, LMTK2, DEFB135, MRM3, GLOD4, TACR3, SLC24A5, TFAP2A, CASP9, SELENOM, LAIR1,
PLIN5, MARCHF4, METAP1, AMY1B, CFAP20, IST1, ARHGAP35, DDI2, CES4A, ERG, MAGEA6, TSPAN32, SPMIP1, SH2D5, LINC02210-CRHR1, NLRP10, PNMA8A, CACNA1A, KRTAP5-3, MT1B, FCRL6, MVK, GCNA, CNOT10, TLR3,
ANKRD13D, ERICH3, PCDHGC4, WDR24, CDK5, IRS1, CLDN8, MROH8, PAGE2B, FGF5, RAB14, RAB4B, IQCB1, BBS12, TOPORS, PPP1R2C, NLRP2B, PCYT1B, SP3, MSANTD7, HSPA14, DYNC1LI1, MIMS2, TNFRSF4, IFT80,
MAFB, CDCA7L, HPX, FBLL1, ZFAND6, ARMC2, GTF2B, BET1, NXT1, MMRN1, ARHGAP24, CEP126, ENSA, NOX3, BMAL2, FTMT, OSBPL5, TMX4, POLR1A, ZDBF2, CCDC30, SOAT1, HOMER2, TMCC2, UNC119B,
VPS39, STAM, MPIG6B, CAMK2A, DCTPP1, GPR17, WNT9B, MARK2, RAB1A, PASD1, PPP6R3, SLC22A25, SCAMP2, TBC1D10C, NRG2, SYT12, ZRANB1, TFEB, C5AR1, CYP2J2, XPR1, SERTAD3, AP2B1, NDUFS8, CNOT6,
FKBP1B, WDCP, METTL3, CADM3, CIBAR2, LARS2, ADGRE1, SLC19A1, PHLDA1, ARHGEF18, ZNF329, COG5, XPC, NDE1, MARF1, TTC5, LMO2, TM7SF3, TSPAN5, RLIM, HDGFL1, TGFBR3, SKIC8, PTPRU, C1QTNF9B,
RGSL1, LMCD1, POC5, HECA, GNA14, POLR3E, MT1F, PEX14, RNF6, CELF4, PXMP2, IREB2, DPY19L1, ARHGEF17, GPLD1, CXXC4, MANBA, AJM1, NOVA1, NIBAN1, DUT, PTTG2, KRABD4, ITGA9, NKX2-1,
UGGT2, PTPN5, MYO5C, DNAJC25-GNG10, DNAJC25, FRYL, SMCO3, CTDSPL2, SAPCD1, ZSCAN26, OOSP1, DNAAF9, SSRP1, CHMP4B, TMEM168, KDM3A, USP25, PPA1, ZNF595, NDUFAF2, ERCC8, LDHD, ZNF474, ZNF475, NUP160,
BOD1L2, IFNA10, IFNA16, KMT5A, PTH2, BRDT, FMR1, AURKAIP1, SPC24, PSMD7, ATP10D, SCAF11, IGSF8, IL18RAP, IFNA6, SRSF11, LRRC40, SLC35B3, TARM1, BCAP29, NEMP2, ZNF562, PLSCR5, ANGPTL1, CYSRT1,
NLRP3, RASAL3, TRIM24, SH3RF3, CTBP2, ALDH9A1, MXD1, PIP4P1, PAIP2B, FGGY, TUSC2, PCSK1N, SFTPA1, GSG1, GOLGA8B, ZMAT2, ULBP3, PBX1, PPIL1, GPR82, FAAP20, MICB, HSPA13, ATP13A1, RPS14,
SCPPPQ1, PPM1D, PPP1R10, MYO1E, RPS6KC1, TAS2R31, OR5AU1, SMG7, LRRC74B, PRDX2, MTRF1L, BARHL2, PIK3IP1, ZNF277, UBAP1, ZNF804B, CCNA1, POTEF, SUMF2, VPS9D1, USP48, ARHGAP11A, PTPRQ, TBL2, BIRC5,
CDC27, ACTL6B, SPATS1, ZNF70, CDC5L, SCAF1, TULP4, SHROOM4, COPS8, GOLGB1, CPEB1, CCDC62, ACVR1B, ORMDL1, NCBP3, KIAA1614, WDR81, CAB39, KCNJ9, JKAMP, SPIN2B, E2F5, VMO1, BOLA1, DNAJC27,
RIPK2, DNAAF3, CRYBG1, DHTKD1, IL12B, REPS1, UVRAG, GMCL1, NR2F1, RPL26, LRRFIP2, TMEM223, SMIM14, CT45A1, PCDHB1, CD8B, PLPPR1, TUBA1A, ARSI, CTXN3, PRR3, SH3D19, EGFL6, CTIF, NCR3LG1,
TNFSF4, TAS2R43, ZDHHC5, PCDHB4, RTKN2, PPP2R5E, MRPS30, TACR1, PPARA, SP2, SCN10A, CHAC2, ANKRD45, TRMT1L, KISS1R, NPHP1, CCNJ, FUT5, CYP2R1, PLIN3, VBP1, RNF144B, PIWIL1, OR2F1, DNAJB6,
TRMT13, CLXN, MYOZ2, NDUFA8, MRPL15, ZNF385B, POLK, TRPA1, PECR, ART4, RPL4, UBA6, NEDD9, ERICH6B, FGF4, PDIA5, RPS4X, IL13RA2, KCNA5, MYOC, PNLIPRP1, ROCK1, THSD7A, SCAND1, SNX17,
EIF2B4, PNMA1, ENDOD1, RER1, NR1D1, POLG2, TNIP1, B3GNT2, METTL21C, FA2H, CCDC169-SOHLH2, PDHX, CWF19L1, ELOF1, PBDC1, ZBTB25, PTPRA, BRI3BP, KRTAP5-2, ARHGAP19, BICRAL, LRRC34, ADSS1, NAA35, SV2C,
SLC35D3, TMEM131, GABRG3, ACSM6, FOXD4L5, FCRLB, FAM81A, PIAS4, C3, PRR27, TYW5, EIF3J, CFAP45, HPS5, COPS4, MINDY4B, RANBP6, HOXA11, ZNF648, HMGXB4, TTPAL, STEEP1, OR4D9, SEMA3E, FAM50B,
CRLS1, HLA-E, TAF7L, PLPPR2, SUN3, FKBP5, SEPTIN11, CATSPER3, ETDB, PCDHA6, SGMS2, CD5L, SLCO4A1, ELOB, PSMB6, PLCZ1, CAPZA3, TTC38, NUDT15, POTEA, BRD1, MTIF2, OR52E4, TAF1D, DEFB107B,
MED17, GNPDA1, ERC2, PAK1IP1, GADL1, PLGRKT, ABLIM3, ZNF684, FBXL13, SNTA1, SUCLA2, RBAK-RBAKDN, TENM1, PUSL1, HECW2, BMF, CEP135, NDUFA10, RSU1, MORN1

Set: RFX7
regulatory factor X, 7. RFX7 is a member of the regulatory factor X (RFX) family of transcription factors (see RFX1, MIM 600006) (Aftab et al., 2008 [PubMed 18673564]).[supplied by OMIM, Mar 2009] (NCBI Entrez Gene Database, 64864)
Link: https://ncbi.nlm.nih.gov/gene/64864
